Organism: Homo sapiens
Source: Gene Ontology annotations
Aspect: molecular function
Evidence codes: EXP inferred from experiment

Genes annotated directly (1):
- UBE2L6: enables, EXP PMID:15485925

GO term: ISG15 conjugating enzyme activity
Isoenergetic transfer of ISG15 from one protein to another via the reaction X-ISG15 + Y = Y-ISG15 + X, where both the X-ISG15 and Y-ISG15 linkages are thioester bonds between the C-terminal amino acid of ISG15 and a sulfhydryl side group of a cysteine residue.
Identifier: GO:0061653
Parent terms: is a ISG15 transferase activity; is a ubiquitin-like protein conjugating enzyme activity
